Organism: Danio rerio
Source: Alliance of Genome Resources disease annotations
Evidence codes: IEA electronic annotation

Associated genes (1):
- cited2 (Cbp/p300 interacting transactivator with ED-rich tail 2): implicated via orthology, IEA based on CITED2 (Hsa)

Disease: atrial heart septal defect 8
An atrial heart septal defect that has material basis in heterozygous mutation in the CITED2 gene on chromosome 6q23.3.
Identifier: DOID:0110113
Synonyms: ASD8; atrial septal defect 8
Parent terms: is a autosomal dominant disease; is a atrial heart septal defect
